Organism: Xenopus laevis
Source: Alliance of Genome Resources disease annotations
Evidence codes: IEA electronic annotation

Associated genes (2):
- foxe3.S (forkhead box E3 S homeolog): implicated via orthology, IEA based on FOXE3 (Hsa)
- foxe3.L (forkhead box E3 L homeolog): implicated via orthology, IEA based on FOXE3 (Hsa)

Disease: cataract 34 multiple types
A cataract that has material basis in variation in the region 1p34.3-p32.2.
Identifier: DOID:0110230
Synonyms: autosomal recessive congenital cataract 3; cataract 34 multiple types with or without microcornea; CATC3; CTRCT34
Parent terms: is a cataract
